# positive regulation of autophagic cell death

Organism: Sus scrofa
Source: Gene Ontology annotations
Aspect: biological process
Evidence codes: IEA electronic annotation

Any process that activates or increases the frequency, rate or extent of autophagic cell death.

Genes annotated directly (1):
- DAPK1 (death associated protein kinase 1): involved in, IEA

Identifier: GO:1904094
Synonyms: positive regulation of programmed cell death by macroautophagy; up regulation of autophagic cell death; up regulation of programmed cell death by macroautophagy; up-regulation of autophagic cell death; up-regulation of programmed cell death by macroautophagy; upregulation of autophagic cell death
Parent terms: is a positive regulation of programmed cell death; is a regulation of autophagic cell death
Regulates: positively regulates autophagic cell death
